Organism: Homo sapiens
Source: Enrichr library MAGMA Drugs and Diseases
Set type: genes mapped to variants associated with a trait
Resource: https://github.com/nybell/drugsets/tree/main/DATA/GENESETS

Genes (17):
- HTR4 (5-hydroxytryptamine receptor 4)
- CYP2D6 (cytochrome P450 family 2 subfamily D member 6 (gene/pseudogene))
- HTR2A (5-hydroxytryptamine receptor 2A)
- HRH1 (histamine receptor H1)
- ADRA2A (adrenoceptor alpha 2A)
- HTR2B (5-hydroxytryptamine receptor 2B)
- HRH2 (histamine receptor H2)
- HSPA5 (heat shock protein family A (Hsp70) member 5)
- DRD1 (dopamine receptor D1)
- ADRA1B (adrenoceptor alpha 1B)
- HTR7 (5-hydroxytryptamine receptor 7)
- HTR2C (5-hydroxytryptamine receptor 2C)
- ADRA1A (adrenoceptor alpha 1A)
- HTR3A (5-hydroxytryptamine receptor 3A)
- ADRA1D (adrenoceptor alpha 1D)
- HTR6 (5-hydroxytryptamine receptor 6)
- CYP3A4 (cytochrome P450 family 3 subfamily A member 4)

Gene set: Mianserin
